SNORD9 (Homo sapiens): relations recorded in curated interaction databases

SNORD9 interacts with SHMT2 (BioGRID) [PMID 22658674].